GO term: nitrobenzene metabolic process
Species: Gallus gallus
Database: Gene Ontology annotations
Description: The chemical reactions and pathways involving nitrobenzene (nitrobenzol), a derivative of benzene with an NO2 group attached to the ring. It is a yellow aromatic liquid used in perfumery and manufactured in large quantities in the preparation of aniline.
Identifier: GO:0018916
Synonyms: nitrobenzene metabolism
Parent terms: is a benzene-containing compound metabolic process
Aspect: biological process
Evidence codes: IEA electronic annotation

Genes annotated directly (1):
- LOC107050492 (glutathione S-transferase 2-like): involved in, IEA
